# proteasome-mediated ubiquitin-dependent protein catabolic process

Organism: Saccharomyces cerevisiae S288C
Source: Gene Ontology annotations
Aspect: biological process
Evidence codes: IBA biological aspect of ancestor; IDA direct assay; IEA electronic annotation; IGI genetic interaction; IMP mutant phenotype; IPI physical interaction; NAS non-traceable author statement

The chemical reactions and pathways resulting in the breakdown of a protein or peptide by hydrolysis of its peptide bonds, initiated by the covalent attachment of ubiquitin, and mediated by the proteasome.

Genes annotated directly (70):
- ASI1 (putative ubiquitin-protein ligase ASI1): involved in, IMP (has input STP1) PMID:25253722
- ASI2 (Asi2p): involved in, IMP (has input STP1) PMID:25253722
- ASI3 (putative ubiquitin-protein ligase ASI3): involved in, IMP (has input STP1) PMID:25253722
- CDC31 (centrin): involved in, IMP PMID:18160718
- CDC48 (AAA family ATPase CDC48): involved in, IMP PMID:20206597; IMP (has input UBP12) PMID:29309037; IBA
- CUZ1 (Cuz1p): involved in, IGI with NPL4 PMID:24121501; IGI with RPT1 PMID:24121501; IGI with RPT6 PMID:24121501; IGI with UFD1 PMID:24121501; 2 more
- DEF1 (DNA damage-responsive RNA polymerase-degradation factor DEF1): involved in, IDA (has input RPO21) PMID:23993092
- DOA1 (Doa1p): involved in, IMP (has input MATALPHA2) PMID:2111732; IGI with CSE4 (has input CSE4) PMID:23525333; IMP (has input CSE4) PMID:23525333; IBA
- FYV10 (glucose-induced degradation complex subunit FYV10): involved in, IMP PMID:12686616; NAS PMID:12686616; NAS PMID:31337681; NAS PMID:33974913; 2 more
- GID10 (Gid10p): involved in, NAS PMID:31337681
- GID11 (Gid11p): involved in, NAS PMID:33974913
- GID7 (glucose-induced degradation complex subunit GID7): involved in, IMP PMID:12686616; NAS PMID:12686616; NAS PMID:31337681; NAS PMID:33974913; 1 more
- GID8 (glucose-induced degradation complex subunit GID8): involved in, IMP PMID:12686616; NAS PMID:12686616; NAS PMID:31337681; NAS PMID:33974913; 1 more
- IPA1 (putative polyadenylation protein): involved in, IMP PMID:29519818; IBA
- NPL4 (nuclear protein localization protein 4): involved in, IMP PMID:20206597; IBA
- PEX10 (ubiquitin-protein ligase peroxin 10): involved in, IDA (part of protein quality control for misfolded or incompletely synthesized proteins) PMID:35768507
- PEX12 (ubiquitin-protein ligase peroxin 12): involved in, IDA PMID:35768507
- PRE1 (proteasome core particle subunit beta 4): involved in, IDA PMID:11545745; IDA PMID:19029916; IBA; IEA
- PRE10 (proteasome core particle subunit alpha 7): involved in, IDA PMID:11545745; IDA PMID:19029916; IBA; IEA
- PRE2 (proteasome core particle subunit beta 5): involved in, IDA PMID:11545745; IDA PMID:19029916; IBA; IEA
- PRE3 (proteasome core particle subunit beta 1): involved in, IDA PMID:11545745; IDA PMID:19029916; IBA; IEA
- PRE4 (proteasome core particle subunit beta 7): involved in, IDA PMID:11545745; IDA PMID:19029916; IBA; IEA
- PRE5 (proteasome core particle subunit alpha 6): involved in, IDA PMID:11545745; IDA PMID:19029916; IBA; IEA
- PRE6 (proteasome core particle subunit alpha 4): involved in, IDA PMID:11545745; IDA PMID:19029916; IBA; IEA
- PRE7 (proteasome core particle subunit beta 6): involved in, IDA PMID:11545745; IDA PMID:19029916; IBA; IEA
- PRE8 (proteasome core particle subunit alpha 2): involved in, IDA PMID:11545745; IDA PMID:19029916; IBA; IEA
- PRE9 (proteasome core particle subunit alpha 3): involved in, IDA PMID:11545745; IDA PMID:19029916; IBA; IEA
- PUP1 (proteasome core particle subunit beta 2): involved in, IDA PMID:11545745; IDA PMID:19029916; IBA; IEA
- PUP2 (proteasome core particle subunit alpha 5): involved in, IDA PMID:11545745; IDA PMID:19029916; IEA; IBA
- PUP3 (proteasome core particle subunit beta 3): involved in, IDA PMID:11545745; IDA PMID:19029916; IEA; IBA
- RAD23 (Rad23p): involved in, IMP PMID:19889839; IEA; IBA
- RAD4 (Rad4p): involved in, IMP PMID:19889839
- RMD5 (ubiquitin-protein ligase RMD5): involved in, IMP PMID:12686616; NAS PMID:12686616; NAS PMID:31337681; NAS PMID:33974913; 2 more
- RPN1 (proteasome regulatory particle base subunit RPN1): involved in, IDA PMID:19029916; IBA
- RPN10 (proteasome regulatory particle base subunit RPN10): involved in, IDA PMID:19029916; IBA
- RPN11 (proteasome regulatory particle lid subunit RPN11): involved in, IDA PMID:19029916; IBA
- RPN12 (proteasome regulatory particle lid subunit RPN12): involved in, IDA PMID:19029916; IBA
- RPN13 (proteasome regulatory particle lid subunit RPN13): involved in, IDA PMID:19029916
- RPN2 (proteasome regulatory particle base subunit RPN2): involved in, IDA PMID:19029916; IBA
- RPN3 (proteasome regulatory particle lid subunit RPN3): involved in, IDA PMID:19029916
- RPN5 (proteasome regulatory particle lid subunit RPN5): involved in, IDA PMID:19029916
- RPN6 (proteasome regulatory particle lid subunit RPN6): involved in, IDA PMID:19029916
- RPN7 (proteasome regulatory particle lid subunit RPN7): involved in, IDA PMID:19029916; IBA
- RPN8 (proteasome regulatory particle lid subunit RPN8): involved in, IDA PMID:19029916; IBA
- RPN9 (proteasome regulatory particle lid subunit RPN9): involved in, IDA PMID:19029916
- RPT1 (proteasome regulatory particle base subunit RPT1): involved in, IDA PMID:19029916; IBA
- RPT2 (proteasome regulatory particle base subunit RPT2): involved in, IDA PMID:19029916; IBA
- RPT3 (proteasome regulatory particle base subunit RPT3): involved in, IDA PMID:19029916; IBA
- RPT4 (proteasome regulatory particle base subunit RPT4): involved in, IDA PMID:19029916; IBA
- RPT5 (proteasome regulatory particle base subunit RPT5): involved in, IDA PMID:19029916; IBA
- RPT6 (proteasome regulatory particle base subunit RPT6): involved in, IPI with UBR1 PMID:10688918; IDA PMID:19029916; IBA
- RSP5 (NEDD4 family E3 ubiquitin-protein ligase): involved in, IPI with HPR1 PMID:15713680
- SCL1 (proteasome core particle subunit alpha 1): involved in, IDA PMID:11545745; IDA PMID:19029916; IBA; IEA
- SEM1 (proteasome regulatory particle lid subunit SEM1): involved in, IDA PMID:15117943; IMP PMID:15117943; IDA PMID:19029916
- SHP1 (protein phosphatase regulator SHP1): involved in, IMP PMID:15258615; IBA; IEA
- SSA1 (Hsp70 family ATPase SSA1): involved in, IGI with SSA2 PMID:27178214; IMP PMID:27178214; IEA
- SSA2 (Hsp70 family chaperone SSA2): involved in, IGI with SSA1 PMID:27178214; IEA
- SSE1 (adenyl-nucleotide exchange factor SSE1): involved in, IGI with SSE2 PMID:29507114; IEA
- SSE2 (adenyl-nucleotide exchange factor SSE2): involved in, IGI with SSE1 PMID:29507114; IEA
- UBC8 (E2 ubiquitin-conjugating protein UBC8): involved in, IMP PMID:12686616
- UBP14 (ubiquitin-specific protease UBP14): involved in, IMP PMID:12686616
- UBP2 (ubiquitin-specific protease UBP2): involved in, IEA
- UBP6 (ubiquitin-specific protease UBP6): involved in, IEA
- UBX2 (Ubx2p): involved in, IMP PMID:15258615
- UBX5 (DNA protein crosslink repair co-factor UBX5): involved in, IMP PMID:21211725; IBA
- UFD1 (polyubiquitin-binding protein UFD1): involved in, IMP PMID:20206597
- UFD2 (ubiquitin-ubiquitin ligase UFD2): involved in, IMP PMID:41650243
- VID24 (glucose-induced degradation complex subunit VID24): involved in, IMP PMID:12686616; NAS PMID:12686616; IMP PMID:15358789
- VID28 (glucose-induced degradation complex subunit VID28): involved in, IMP PMID:12686616; NAS PMID:12686616; IMP PMID:15358789; NAS PMID:31337681; 2 more
- VID30 (glucose-induced degradation complex subunit VID30): involved in, IMP PMID:12686616; NAS PMID:12686616; IMP PMID:15358789; NAS PMID:31337681; 2 more

Genes annotated directly: involved in, IBA (10):
TUL1 CUL3 RAD28 YBR062C SSM4 RTT101 PSH1 RAD6 UFD4 CDC34

Complexes and other annotated entities (4):
- 26S proteasome complex: involved in, IDA PMID:19029916; IDA PMID:30929903
- GID E3 ubiquitin ligase complex, GID11 variant: involved in, NAS PMID:33974913
- GID E3 ubiquitin ligase complex, GID4 variant: involved in, NAS PMID:12686616
- GID E3 ubiquitin ligase complex, GID10 variant: involved in, NAS PMID:31337681

Further genes annotated to more specific terms (63):
HRT3, ATE1, UBR1, MAG2, CDC4, GRR1, UFO1, SAN1, APC4, GIM3, MET30, HEL2, CDC27, MUB1, HRT1, APC1, PFU1, LUG1, NMA111, ROQ1, UBC11, CUE3, CDH1, RAD7, HUL5,
APC9, SWM1, CDC53, VMS1, SIS1, UCC1, DOC1, DIA2, RQT4, FES1, AMN1, MFB1, APC5, CDC26, APC11, UBR2, AMA1, UBC4, RKR1, CDC16, RQC1, DAS1, HYP2, SKP1, STS1,
SMY2, SLH1, APC2, MDM30, CDC20, SAF1, MSP1, YDR131C, MND2, BRO1, ASC1, CDC23, RQC2

Identifier: GO:0043161
Synonyms: proteasomal pathway; proteasomal ubiquitin-dependent protein breakdown; proteasomal ubiquitin-dependent protein catabolic process; proteasomal ubiquitin-dependent protein catabolism; proteasomal ubiquitin-dependent protein degradation
Parent terms: is a ubiquitin-dependent protein catabolic process; is a proteasomal protein catabolic process
Child terms with annotated genes: anaphase-promoting complex-dependent catabolic process (17); SCF-dependent proteasomal ubiquitin-dependent protein catabolic process (20); ubiquitin-dependent protein catabolic process via the N-end rule pathway (6); cytoplasm protein quality control by the ubiquitin-proteasome system (10); nuclear protein quality control by the ubiquitin-proteasome system (6); mitochondria-associated ubiquitin-dependent protein catabolic process (13); stress-induced homeostatically regulated protein degradation pathway (5); RADAR pathway (4); ribosome-associated ubiquitin-dependent protein catabolic process (15)
